GO term: FAD biosynthetic process
Species: Arabidopsis thaliana
Database: Gene Ontology annotations
Description: The chemical reactions and pathways resulting in the formation of FAD, the oxidized form of flavin-adenine dinucleotide.
Identifier: GO:0006747
Synonyms: FAD anabolism; FAD biosynthesis; FAD formation; FAD synthesis; oxidized flavin adenine dinucleotide biosynthesis; oxidized flavin adenine dinucleotide biosynthetic process
Parent terms: is a FAD metabolic process; is a flavin adenine dinucleotide biosynthetic process
Aspect: biological process
Evidence codes: IBA biological aspect of ancestor; IDA direct assay; IEA electronic annotation

Genes annotated directly (3):
- AT5G03430 (phosphoadenosine phosphosulfate (PAPS) reductase family protein): involved in, IDA PMID:36273586; IBA; IEA
- AT5G08340 (Nucleotidylyl transferase superfamily protein): involved in, IDA PMID:18713732; IBA; IEA
- AT5G23330 (Nucleotidylyl transferase superfamily protein): involved in, IDA PMID:18713732; IBA; IEA
